Organism: Mus musculus (genes given as human orthologs)
Source: ChEA3, literature ChIP-seq library
Content: genes bound by the factor in one published ChIP-seq study

Putative targets (745):
ABCC1, ABCD1, ABLIM1, ABT1, ACACB, ACOT7, ACOXL, ACTB, ACTR5, ACTRT3, ADGRA3, ADPRS, AFF1, AFMID, AGBL5, AGER, AGFG2, AHSA1, AHSA2P, AIFM3, AKT1S1, ALDH2, ALDH3B1, ALOXE3, AMOTL2,
ANG, ANGPTL4, ANP32E, ANXA2, ANXA4, AOX1, AP4E1, APBA3, API5, APTX, ARFIP1, ARHGAP10, ARID3A, ARID5B, ARL4A, ARL5C, ARL6IP4, ARMC2, ARPC1B, ARRDC5, ARTN, ASB11, ASCC1, ASS1, ATAD2,
ATF3, ATP2C1, ATP5MF, ATP5PD, ATP5PO, ATP6V1A, ATP6V1G1, AUP1, AURKB, AZI2, AZIN1, B3GLCT, B3GNT2, B3GNT7, BAG3, BBS12, BCAP31, BCAR1, BCO1, BICD2, BMAL1, BNIP1, BNIPL, BPIFC, BRCA1,
BRMS1, BRSK1, BSG, BST2, BTC, BTG1, BTN1A1, CACYBP, CANX, CAPN2, CARS2, CASP14, CATSPER2, CBX3, CBX6, CCDC117, CCDC25, CCDC88C, CCK, CCND3, CCT3, CCT4, CCT5, CCT6A, CCT7,
CCT8, CD300E, CDKL3, CEBPB, CELA1, CELF2, CELF5, CENPF, CENPK, CENPT, CEP57, CEPT1, CFLAR, CHCHD2, CHD3, CHD5, CHORDC1, CHRAC1, CIT, CLCN6, CLPTM1L, CLTB, CLU, CMTM4, CNFN,
CNKSR3, CNPY1, COASY, COL27A1, COL6A3, COMMD1, COMP, CPN1, CPNE5, CRAMP1, CREB3L3, CRELD1, CRYAB, CTNNA3, CTSB, CTSZ, CXCL10, CXCR2, CYB561, CYB5A, CYB5R4, CYLD, CYS1, DACT2, DBH,
DCAKD, DCTN5, DCUN1D5, DDI2, DDIT4, DDR2, DDX23, DEAF1, DENND1B, DEPTOR, DFFA, DKK3, DNAJA1, DNAJA4, DNAJB1, DNAJB4, DNAJB5, DNAJB7, DNAJC11, DNM3OS, DNMBP, DNMT1, DOC2B, DRAM2, DRG2,
DSCAML1, DUSP1, DYNC2H1, DYNLL1, DZIP1L, EARS2, EEF2K, EEIG2, EIF3H, EIF4A2, EIF4B, ELF1, ELK3, ELL, ELOVL5, EMC6, EMILIN3, ENAH, ENOX1, EPHB6, EPN3, ERO1B, ERP44, ESCO2, ESR1,
EXOSC6, FADD, FAHD1, FAM76B, FANCE, FBLN2, FBXL14, FBXO31, FBXO42, FBXO7, FBXW8, FGFR4, FHAD1, FKBP4, FKBP8, FLNB, FLNC, FOSB, FOXA1, FOXD3, FOXN1, FRMD4A, FUBP1, FYB1, GADD45G,
GAL3ST1, GAL3ST3, GANAB, GAPDH, GCNT2, GDF1, GDF15, GFRA1, GFRA4, GGA3, GGT6, GIPC3, GJA1, GJB4, GJB5, GJB6, GJC1, GLA, GLIPR1, GLP1R, GNAS, GOLGA1, GOT1, GPR161, GPR176,
GPR68, GPX6, GRAMD1B, GRAP, GRIN3B, GSE1, GSG1, GSN, GUCY2GP, GZMM, H1-2, H2AC11, H2AC12, H2AC13, H2AC8, H2BC11, H2BC12, H2BC13, H2BC3, H2BC7, H2BC8, H3C10, H3C3, H3C4, H3C8,
H4C4, H4C8, H4C9, HAGH, HAS1, HCST, HDAC1, HDLBP, HEATR5A, HERC4, HES2, HES7, HEXIM2, HIGD1A, HIVEP1, HIVEP3, HMG20B, HMGCLL1, HNRNPA2B1, HNRNPH2, HOXB5, HOXB6, HOXB7, HRH1, HRNR,
HSF2, HSP90AA1, HSP90AB1, HSP90B1, HSPA1A, HSPA1B, HSPA1L, HSPA4L, HSPA8, HSPB1, HSPB2, HSPB8, HSPD1, HSPE1, HTRA2, HTRA3, HYCC1, IER5, IFITM2, IFITM5, IFT140, IGDCC4, IL17RC, IL33R, IL4I1,
ILF2, IMP4, ING1, INTS2, INTS5, INVS, IQCE, IRAK2, IRAK3, IRGM, IRS1, ITGA6, ITGB7, JARID2, JMJD6, JRK, JUN, KCNA7, KCTD18, KCTD2, KIF21A, KIF3B, KISS1R, KLC1, KLHL26,
KNL1, KNTC1, KPNB1, LAMC2, LAPTM4B, LASP1, LCK, LEPROTL1, LGALS1, LGALS7, LHB, LIMD1, LIMS1, LIPE, LMAN2L, LMNB1, LMNTD1, LOXL4, LRP1, LRP6, LRRC61, LSM2, LSM4, LTA4H, LTBP3,
LTO1, MACROD1, MAFF, MAFK, MAGI3, MAGOH, MAP2K2, MAP3K20, MAT2A, MATR3, MBNL1, MC3R, MCL1, MDM4, MECOM, MED16, MED21, MFSD11, MICAL3, MICALL1, MIF4GD, MKNK2, MLX, MMP1, MNS1,
MNT, MOB3A, MOK, MORC4, MORF4L2, MPDZ, MPZL1, MRFAP1, MRGPRE, MRPL14, MRPL18, MRPL33, MRPL38, MRPL54, MRPL58, MRPS2, MRPS23, MRPS6, MRPS7, MT1A, MT2A, MTF1, MTHFR, MTRF1, MX2,
MYCBPAP, MYL7, MYNN, MYO18A, MYO1D, MYO1H, MYO3B, MYO5C, NAA16, NAA30, NAA50, NADK, NARF, NBR1, NCLN, NCOA7, NDUFA6, NDUFAB1, NDUFS7, NECAB2, NEMF, NEUROD2, NFAM1, NFAT5, NFE2L1,
NIBAN1, NME1, NOL12, NPAS4, NPR1, NR0B2, NR1H2, NR1H4, NTF4, NUDC, NUMB, NUP153, NUTF2, OAZ1, OGFOD2, OGN, OPN1SW, OPTC, ORM2, ORMDL3, OSBPL3, OSGIN1, OSMR, P4HA1, PADI3,
PALB2, PALM2AKAP2, PAPOLA, PARP3, PCYOX1, PDE4C, PDIA3, PEDS1, PEG10, PEX11B, PEX14, PFDN5, PGD, PGF, PGLYRP2, PGS1, PHKG1, PHLDA1, PI4K2B, PIGP, PITPNM2, PKNOX1, PLA2G3, PLEC, PLEKHF1,
PLEKHG2, PLIN3, PLK1, PLLP, PLOD2, PLXDC1, PMAIP1, POC1A, POLD1, POLE2, POLE4, POLG, POLR3E, PPID, PPP1CC, PPP3CA, PPP6R3, PPWD1, PRDX1, PRKAB2, PRMT5, PRRG4, PRSS16, PRSS23, PSCA,
PSMA3, PSMA7, PSMC3IP, PSMD3, PSPH, PTCH1, PTGES3, PTMA, PTOV1, PTPRS, PXYLP1, RAB11A, RAB31, RAB32, RAB5A, RABAC1, RABL2A, RAI1, RANGAP1, RASA4, RASGEF1B, RBM38, RBM8A, RCAN1, RET,
RHOF, RIN3, RNASE12, RNASE4, RNF150, RNF207, RNF25, RPA1, RPL22, RPL6, RPS13, RRAS, RRP9, RS1, RSAD1, RSRC2, RUNDC3A, SACM1L, SARAF, SBNO2, SCAF1, SDC4, SEC14L1, SEC31A, SEC62,
SEMA3E, SEMA4B, SEMA4D, SERPING1, SERPINH1, SET, SETX, SF1, SF3B2, SFN, SGCE, SGK1, SH3KBP1, SHF, SHQ1, SIN3B, SINHCAF, SIT1, SKP1, SLC12A8, SLC19A2, SLC1A7, SLC25A15, SLC25A29, SLC25A38,
SLC35B2, SLC35C1, SLC37A2, SLC38A2, SLC5A3, SLC66A1, SLIT3, SMARCC2, SMPDL3B, SMYD4, SNAI1, SNX18, SNX24, SNX3, SPARC, SPART, SPEN, SPPL3, SPSB2, SPTY2D1, SRSF2, SRXN1, SS18L1, SSC4D, ST13,
STAM, STARD6, STAT6, STIM2, STIP1, STK36, STMN1, STN1, SULF2, SUN1, SUPT5H, SYF2, TAGLN, TAOK3, TAX1BP3, TBC1D17, TCP1, TCP11L1, TEAD4, THAP11, THBS2, THEM4, TIA1, TIMM9, TIMP3,
TK1, TM7SF3, TMBIM4, TMEM107, TMEM33, TMEM39B, TMEM50A, TMEM59L, TMEM63B, TMEM80, TMPO, TMPRSS9, TNK2, TNS3, TPCN1, TPI1, TPST2, TPT1, TRA2B, TRAF1, TRAF3, TRIB3, TRIM27, TRIM3, TRIM41,
TRIM65, TRIM7, TRIOBP, TRPV2, TSEN2, TSPAN11, TSPYL2, TTC3, TUBB1, TUBGCP4, TULP2, TXNIP, TXNRD1, TYROBP, UBB, UBC, UBE2A, UBE2B, UBE2D3, UBE2F, UBE2G2, UBE2H, UBE2V1, UBFD1, UBQLN1,
UBR2, UBXN4, UNC93B1, USE1, USP3, USP33, USPL1, UTRN, VMA22, VPS18, VSTM2L, VWA1, WARS1, WBP4, WDR1, WDR18, WFDC1, WNT1, WNT7B, WRAP73, WWP2, XIRP1, XPNPEP3, XPO1, YPEL5,
YWHAG, YWHAH, ZBTB38, ZC3H12A, ZC3HAV1, ZCCHC2, ZFAND1, ZFAND2A, ZFP36, ZKSCAN1, ZKSCAN5, ZMAT2, ZMAT5, ZMIZ2, ZMYM5, ZMYND11, ZMYND8, ZNF394, ZNHIT3, ZNRD2

Experiment (factor, PMID, method, cell type, species): HSF1 23293686 CHIPSEQ STHDHSTRIATAL MOUSE
